Set: RCC2
Species: Homo sapiens
Database: Harmonizome dataset Pathway Commons Protein-Protein Interactions
Description: regulator of chromosome condensation 2.  (NCBI Entrez Gene Database, 55920)
Link: http://www.ncbi.nlm.nih.gov/gene/55920
Set type: interacting protein
Association: protein-protein associations from low-throughput or high-throughput protein-protein interaction data
Measurement: association by data aggregation

Genes (1374):
AARS1, ABCE1, ABCF1, ABLIM1, ABLIM3, ACACA, ACADM, ACAT1, ACLY, ACO2, ACOT13, ACOT7, ACOX1, ACP1, ACSL4, ACSM3, ACSS2, ACTA2, ACTB, ACTBL2, ACTC1, ACTG1, ACTG2, ACTN1, ACTN4,
ACTR2, ACTR3, ADAMTSL4, AFDN, AGFG1, AGL, AGO1, AGO2, AGO3, AGR2, AHCY, AHNAK, AIFM1, AIMP1, AIMP2, AK2, AKR1C1, AKR7A2, ALB, ALDH18A1, ALDH1B1, ALDH2, ALDH3A2, ALDH9A1, ALDOA,
ALDOC, ALYREF, AMPD1, ANK2, ANKHD1, ANKRD17, ANP32B, ANPEP, ANXA1, ANXA11, ANXA2, ANXA4, ANXA6, ANXA7, AP1B1, AP2A1, AP2A2, AP2B1, AP2M1, AP2S1, AP3D1, AP3S1, APEX1, APOBEC3B, APOBEC3C,
APOE, APRT, ARCN1, ARF1, ARF5, ARF6, ARFGEF2, ARHGAP1, ARHGDIB, ARHGEF1, ARL2, ARPC1A, ARPC2, ARPC3, ARPC4, ARPC5, ARRB1, ASAH1, ASNS, ATAD3A, ATG3, ATG4A, ATG4B, ATG5, ATG7,
ATP1A1, ATP5F1A, ATP5F1B, ATP5F1C, ATP5ME, ATP5MG, ATP5PO, ATP6V1A, ATP6V1B2, ATP6V1C1, ATP6V1E1, ATP6V1H, ATXN2L, AURKB, AXIN1, BABAM2, BAG2, BAG4, BAG6, BCKDHA, BCLAF1, BEND5, BLVRB, BMP2K, BMS1,
BOLA2, BPNT1, BRIX1, BROX, BUB3, BYSL, BZW1, BZW2, C11ORF48, C11orf58, C18orf32, C1QBP, C8orf33, CACYBP, CAD, CALML5, CALR, CAMK2D, CAND1, CANX, CAP1, CAPG, CAPN1, CAPNS1, CAPRIN1,
CAPZA1, CAPZA2, CAPZB, CARM1, CASP10, CASP3, CAT, CBL, CBLB, CBR1, CBR3, CBS, CBX3, CCAR1, CCDC22, CCM2L, CCNB1, CCNB2, CCT2, CCT3, CCT4, CCT5, CCT6A, CCT7, CCT8,
CD2AP, CD46, CD59, CD9, CDC5L, CDCA8, CDK1, CDK2, CDK4, CELF2, CES2, CFL1, CFL2, CHCHD3, CHD4, CHLSN, CHMP2A, CHMP4B, CHTOP, CIRBP, CIZ1, CKAP5, CKB, CLIC1, CLIC2,
CLIC5, CLINT1, CLNS1A, CLTA, CLTB, CLTC, CLTCL1, CNBP, CNN2, CNOT1, COASY, COG1, COG4, COG6, COMMD5, COMT, COPA, COPB1, COPB2, COPE, COPG1, COPG2, COPS2, COPS3, COPS4,
COPS5, COPS6, COPS7A, COPS7B, COPS8, COPZ1, CORO1B, CORO1C, COXFA4, CPNE1, CPSF6, CPSF7, CRKL, CSE1L, CSK, CSNK1A1, CSNK2A1, CSNK2A2, CSNK2B, CSTB, CTPS1, CTSA, CTSD, CTSH, CTTN,
CUL2, CUL3, CUL4A, CYFIP1, CYP2C8, CYP4Z2P, DAB2, DAP3, DAPK3, DARS1, DAZAP1, DBN1, DCD, DCTN2, DDB1, DDOST, DDX1, DDX17, DDX18, DDX20, DDX21, DDX39B, DDX3X, DDX42, DDX47,
DDX5, DDX50, DDX6, DECR1, DENND3, DGAT2L7P, DHX15, DHX16, DHX30, DHX8, DHX9, DIAPH1, DIMT1, DLAT, DLD, DLST, DNAAF5, DNAJA1, DNAJA2, DNAJB1, DNAJC10, DNAJC7, DNM1L, DNM2, DNMT1,
DOCK7, DOK1, DRG1, DSC2, DSG1, DSP, DST, DSTN, DTYMK, DUT, DYNC1H1, DYNLL1, EBNA1BP2, ECH1, ECPAS, EDC4, EEF1A1, EEF1A2, EEF1B2, EEF1D, EEF1E1, EEF1G, EEF2, EFHD2, EFTUD2,
EGFR, EHD1, EHD4, EIF2S1, EIF2S3, EIF3A, EIF3B, EIF3C, EIF3D, EIF3E, EIF3F, EIF3I, EIF3K, EIF3L, EIF4A1, EIF4A3, EIF4E, EIF4G1, EIF4G2, EIF4H, EIF5, EIF5A, EIF5A2, EIF5B, EIF6,
ELAVL1, ELMO1, EMD, EMG1, ENO1, ENO2, EPB41, EPB41L2, EPDR1, EPN1, EPPK1, EPRS1, EPS15, EPS15L1, ERG, ERH, ERLIN1, ERLIN2, ESD, ESPL1, ESYT1, ESYT2, ETF1, EWSR1, EXOC4,
EXOSC10, EXOSC2, EXOSC3, EXOSC6, EXOSC9, EZR, F7, F8, FAM91A1, FANCD2, FANCI, FARSB, FASN, FAU, FBL, FCSK, FDFT1, FEN1, FERMT3, FIG4, FKBP4, FLCN, FLG2, FLII, FLNA,
FLNB, FLNC, FLOT1, FLOT2, FN1, FNIP1, FNTA, FNTB, FOXK1, FOXK2, FSCN1, FTSJ1, FTSJ3, FUBP1, FUBP3, FUS, FYCO1, G3BP1, G6PD, GABARAP, GABARAPL1, GABARAPL2, GALE, GALK1, GANAB,
GAPDH, GAR1, GART, GCN1, GDI1, GDI2, GFAP, GLMN, GLRX3, GLUD1, GMDS, GMFB, GMPS, GNAI3, GNB1L, GNE, GNL3, GOLGA7, GP1BB, GPA33, GPC6, GPN1, GRB2, GRWD1, GSK3B,
GSN, GSTK1, GSTM1, GSTM3, GSTO1, GSTP1, GTF2B, GTF2I, GTPBP1, GTPBP4, GYG1, GYS1, H1-10, H1-2, H1-3, H1-4, H1-5, H2AC1, H2AC19, H2AC4, H2AZ2, H2BC11, H2BC12, H2BC12L, H2BC13,
H2BC21, H2BC5, H2BC7, H2BC9, H3-4, H3C2, H4C6, HACD3, HADHA, HADHB, HBA2, HBE1, HBG1, HBG2, HBZ, HDAC1, HDAC2, HDGF, HEATR1, HIP1, HIP1R, HK2, HLA-B, HMGA1, HMGB1,
HMGB2, HNRNPA0, HNRNPA1, HNRNPA2B1, HNRNPA3, HNRNPAB, HNRNPC, HNRNPCL1, HNRNPD, HNRNPDL, HNRNPF, HNRNPH1, HNRNPH2, HNRNPH3, HNRNPK, HNRNPL, HNRNPM, HNRNPR, HNRNPU, HNRNPUL1, HNRNPUL2, HP1BP3, HPRT1, HSD17B10, HSD17B4,
HSP90AA1, HSP90AA2P, HSP90AB1, HSP90AB2P, HSP90B1, HSPA1B, HSPA1L, HSPA4, HSPA4L, HSPA5, HSPA6, HSPA7, HSPA8, HSPA9, HSPB1, HSPD1, HSPE1, HSPG2, HSPH1, HTRA1, HUWE1, IARS1, IDI1, IFRD1, IGF2BP1,
IGF2BP2, IGF2BP3, IGF2R, IGHG1, IGHG2, IGHM, IGKV1-5, ILF2, ILF3, ILK, IMMT, IMPDH2, INPPL1, INTS10, INTS13, INTS14, INTS15, IPO4, IPO5, IPO7, IQCB1, IQGAP1, IQGAP2, IQGAP3, IQSEC1,
IRS4, IST1, ITGA4, ITGA5, ITGAV, ITGB1, ITPR3, ITSN2, JUP, KANK2, KARS1, KBTBD6, KEAP1, KHDRBS1, KHSRP, KIDINS220, KIF2A, KIF2C, KIF5B, KLC1, KLC4, KLHL12, KNTC1, KPNA2, KPNB1,
KRT1, KRT10, KRT13, KRT14, KRT16, KRT17, KRT18, KRT19, KRT2, KRT24, KRT27, KRT3, KRT31, KRT4, KRT5, KRT6A, KRT6B, KRT6C, KRT7, KRT71, KRT75, KRT76, KRT77, KRT8, KRT82,
KRT9, KYAT3, LAP3, LARP1, LARS1, LASP1, LCP1, LDHA, LDHB, LETM2, LGALS1, LGALS3BP, LGALS4, LGALS7B, LGMN, LIMA1, LMNA, LMNB1, LMO7, LONP1, LRBA, LRPPRC, LRRC47, LRRC59, LRRFIP2,
LSM12, LSM2, LSM3, LTN1, LTV1, LUC7L2, LUZP1, LYAR, LYPLA1, LYPLA2, MACF1, MACROD1, MACROH2A1, MAP1A, MAP1B, MAP1LC3A, MAP1S, MAP4, MAP7, MAP7D1, MAPK1, MAPK3, MAPK8, MAPRE1, MARS1,
MAT2A, MATR3, MBNL1, MCCC2, MCM2, MCM3, MCM4, MCM5, MCM6, MCM7, MDH2, MDN1, MEMO1, MIF, MINPP1, MOV10, MPP1, MPRIP, MROH1, MRPL13, MRPL19, MRPL43, MRPS11, MRPS14, MRPS22,
MRPS23, MRPS28, MRPS34, MRPS6, MRTO4, MSH6, MSN, MTAP, MTHFD1, MTHFD1L, MTREX, MVB12A, MX1, MYBBP1A, MYCBP2, MYH10, MYH11, MYH14, MYH9, MYL12A, MYL12B, MYL4, MYL6, MYL6B, MYO18A,
MYO1A, MYO1B, MYO1C, MYO1E, MYO1F, MYO3B, MYO6, NAA15, NAA38, NACA, NADSYN1, NAP1L1, NAPA, NAPG, NARS1, NAT10, NBR1, NCAPG, NCBP1, NCKAP1, NCOA5, NCOA7, NCSTN, NDUFA2, NDUFA5,
NDUFA9, NDUFS1, NDUFS3, NDUFV2, NECAP2, NEDD4, NEK1, NEK9, NEXN, NFKB1, NHP2, NIF3L1, NIPSNAP1, NIPSNAP2, NME1, NONO, NOP2, NOP56, NOP58, NPM1, NQO1, NSMAF, NSUN2, NTPCR, NUCLEOLIN,
NUDC, NUDT1, NUDT21, NUP155, NUP205, NUP210, NUP214, NUP88, NUP93, NXF1, OAT, OLA1, OSBP, OXSR1, PA2G4, PABPC1, PABPC4, PABPN1, PAFAH1B2, PAFAH1B3, PAICS, PARP1, PAWR, PCBD1, PCBP1,
PCBP2, PCM1, PCMT1, PCNA, PDAP1, PDCD10, PDCD5, PDCD6, PDCD6IP, PDHA1, PDHB, PDIA3, PDIA6, PDLIM5, PDLIM7, PDXK, PEF1, PELP1, PES1, PFDN2, PFKFB2, PFKL, PFKM, PFKP, PFN1,
PFN2, PGAM2, PGAM5, PGK1, PHB1, PHB2, PHF5A, PHGDH, PI4KA, PICALM, PIK3R2, PIN1, PIP, PIP4K2C, PKM, PKP1, PLA2G4A, PLAA, PLCB3, PLCD3, PLEC, PLEK2, PLIN3, PLOD1, PLOD3,
PLS1, PLS3, PMVK, PNP, POF1B, POFUT2, POLDIP3, POLR1C, POLR2A, POLR2C, POLRMT, PPA1, PPIA, PPIB, PPID, PPIH, PPIL1, PPL, PPP1CA, PPP1CB, PPP1CC, PPP1R12A, PPP1R9B, PPP2CA, PPP2R1A,
PPP2R2A, PPP2R2B, PPP3CA, PPP5C, PPP6R3, PPT1, PRDX1, PRDX2, PRDX3, PRDX4, PRDX6, PRKAB1, PRKAR2A, PRKCA, PRKCB, PRKCI, PRKDC, PRMT1, PRMT5, PRPF19, PRPF3, PRPF38B, PRPF39, PRPF4, PRPF40A,
PRPF6, PRPF8, PRPH, PRPS2, PRRC2C, PSIP1, PSMA1, PSMA2, PSMA3, PSMA4, PSMA5, PSMA6, PSMA7, PSMB1, PSMB2, PSMB3, PSMB5, PSMB6, PSMC3, PSMC5, PSMC6, PSMD11, PSMD12, PSMD13, PSMD2,
PSMD9, PSME3, PSMG1, PSMG2, PTBP1, PTER, PTGES3, PTPN11, PTPN23, PUF60, PUM1, PURA, PWP1, PWP2, PYCR1, PYGB, QARS, QKI, QPCT, RAB10, RAB11A, RAB11B, RAB15, RAB1A, RAB33B,
RAB35, RAB39A, RAB5B, RAB5C, RAB7A, RAC1, RAC2, RACGAP1, RACK1, RAE1, RAI14, RALY, RAN, RANBP1, RANBP6, RAP1B, RAP2B, RARS1, RASSF1, RASSF5, RAVER1, RBBP4, RBBP6, RBBP7, RBM12,
RBM12B, RBM14, RBM15, RBM15B, RBM22, RBM3, RBM34, RBM39, RBM4, RBMX, RBMXL2, RCBTB1, RCC1, RCN2, RDX, RFC1, RFC4, RFC5, RIGI, RNH1, RNPS1, RO60, RPA1, RPA2, RPL10,
RPL10A, RPL10L, RPL11, RPL12, RPL13, RPL13A, RPL14, RPL15, RPL17, RPL18, RPL18A, RPL19, RPL21, RPL22, RPL23, RPL23A, RPL24, RPL26, RPL27, RPL27A, RPL28, RPL29, RPL3, RPL30, RPL31,
RPL32, RPL34, RPL35, RPL35A, RPL36, RPL38, RPL4, RPL5, RPL6, RPL7, RPL7A, RPL8, RPLP0, RPLP1, RPLP2, RPN1, RPS10, RPS11, RPS13, RPS14, RPS15, RPS15A, RPS16, RPS17, RPS18,
RPS19, RPS2, RPS20, RPS21, RPS23, RPS24, RPS25, RPS26, RPS27, RPS28, RPS3, RPS3A, RPS4X, RPS5, RPS6, RPS7, RPS8, RPS9, RPSA, RPTN, RRP1, RRP1B, RSL1D1, RSU1, RTCB,
RTRAF, RUVBL1, RUVBL2, S100A11, S100A16, S100A6, S100A7, S100A8, S100A9, SAFB, SAFB2, SAMHD1, SAR1A, SAR1B, SART3, SCAP, SCIN, SCP2, SCRIB, SDCBP, SDHA, SDHB, SEC22B, SEC23A, SEC23B,
SEC24A, SEC24B, SEC24C, SEC31A, SEC61A1, SEC61B, SELENBP1, SEPTIN2, SEPTIN7, SEPTIN9, SERBP1, SERPINB1, SERPINB13, SERPINB2, SERPINB3, SERPINB4, SERPINB6, SERPINH1, SET, SETD3, SF1, SF3A1, SF3A3, SF3B1, SF3B3,
SFN, SFPQ, SGTA, SH3GL2, SHC1, SHMT2, SIPA1, SIRT7, SLC25A1, SLC25A13, SLC25A3, SLC25A4, SLC25A5, SLC25A6, SLC2A1, SLC3A2, SLIRP, SMAP2, SMARCA4, SMARCA5, SMARCC2, SMC3, SMCHD1, SMG1, SMU1,
SNAP23, SND1, SNRNP200, SNRNP70, SNRPA, SNRPA1, SNRPB, SNRPC, SNRPD1, SNRPD2, SNRPD3, SNRPE, SNRPF, SNRPG, SNU13, SNX1, SNX2, SNX3, SOS1, SPECC1, SPECC1L, SPTAN1, SPTBN1, SQSTM1, SRI,
SRM, SRP14, SRP68, SRP72, SRP9, SRPK1, SRPX, SRRM2, SRRT, SRSF1, SRSF10, SRSF2, SRSF3, SRSF4, SRSF5, SRSF6, SRSF7, SRSF9, SSB, SSBP1, SSR1, SSR4, SSRP1, ST13, ST13P4,
STAG2, STARD10, STAT1, STAT3, STAT5B, STAU1, STBD1, STIP1, STK3, STK4, STMN1, STOM, STON2, STRBP, STRN3, STX3, STX4, STXBP3, SUB1, SUMO2, SUPT16H, SUPT5H, SVIL, SYK, SYNCRIP,
SYNPO, TAF15, TAGLN2, TALDO1, TAOK2, TARDBP, TARS1, TBC1D15, TBC1D2B, TCERG1, TCP1, TECR, TENM3, TEX10, TF, TFAM, TFG, TFRC, TGM1, TGM2, THOC6, THRAP3, TIA1, TIAL1, TIMM50,
TK1, TKFC, TKT, TLN1, TMED10, TMEM160, TMOD3, TMPO, TNIK, TNPO1, TNRC6B, TOMM34, TOP1, TOP2A, TP53I3, TPM1, TPM2, TPM3, TPR, TPT1, TRA2A, TRAF6, TRAP1, TRIM21, TRIM28,
TRIM41, TSR1, TTC39B, TTC9C, TTLL12, TUBA1B, TUBA1C, TUBA3C, TUBA4A, TUBB, TUBB1, TUBB2A, TUBB3, TUBB4B, TUBB6, TUFM, TXN, TYMS, U2AF1, U2AF2, U2SURP, UACA, UBA1, UBA52, UBAP2L,
UBB, UBC, UBE2L3, UBE2M, UBE2N, UBE2O, UBL5, UBQLN1, UBQLN2, UBXN1, UCK2, UGDH, UNC45A, UPF1, USO1, USP15, USP39, UTP18, VAC14, VAMP8, VAPA, VARS1, VASP, VAV2, VAV3,
VCAM1, VCL, VCP, VDAC1, VDAC2, VHL, VIM, VPS26A, VPS28, VPS35, VSNL1, VTA1, VTN, WBP2, WDR1, WDR11, WDR36, WDR45B, WDR5, WDR77, WNK1, XPO1, XPO4, XPO5, XPO7,
XPOT, XRCC5, XRCC6, XRN2, YAE1, YARS1, YBX1, YES1, YLPM1, YTHDC2, YTHDF2, YWHAB, YWHAE, YWHAG, YWHAH, YWHAQ, YWHAZ, ZC3HAV1, ZCCHC8, ZNF326, ZNF638, ZW10, ZWILCH, ZYX
